RpoH iModulon
Pseudomonas aeruginosa PAO1, iModulonDB, dataset precise364

Function: Heat Shock Response
Category: Stress Response
Overlap with the known regulon: precision 21%, recall 100%
Method: independent component analysis of an RNA expression compendium
Expression variance explained: 0.73%

Member genes:
- PA0779: ATP-dependent protease [Post-translational modification, protein turnover,and chaperones]
- rsmA (PA0905): carbon storage regulator [Translation, ribosomal structure and biogenesis]
- htpG (PA1596): chaperone protein HtpG [Post-translational modification, protein turnover,and chaperones]
- PA1597: hypothetical protein [Secondary metabolites biosynthesis, transport, and catabolism]
- lon (PA1803): Lon protease [Post-translational modification, protein turnover,and chaperones]
- htpX (PA2830): protease HtpX [Post-translational modification, protein turnover,and chaperones]
- ibpA (PA3126): heat-shock protein IbpA [Post-translational modification, protein turnover,and chaperones]
- PA3952: hypothetical protein [Function unknown]
- PA4061: thioredoxin [Post-translational modification, protein turnover,and chaperones]
- groEL (PA4385): molecular chaperone GroEL [Post-translational modification, protein turnover,and chaperones]
- groES (PA4386): co-chaperonin GroES [Post-translational modification, protein turnover,and chaperones]
- PA4387: phage exclusion suppressor FxsA [Function unknown]
- PA4474: hypothetical protein [Function unknown]
- PA4475: hypothetical protein [Function unknown]
- clpB (PA4542): chaperone protein ClpB [Post-translational modification, protein turnover,and chaperones]
- ftsJ (PA4752): cell division protein FtsJ [Translation, ribosomal structure and biogenesis]
- dapB (PA4759): 4-hydroxy-tetrahydrodipicolinate reductase [Amino acid transport and metabolism]
- dnaJ (PA4760): molecular chaperone DnaJ [Post-translational modification, protein turnover,and chaperones]
- dnaK (PA4761): molecular chaperone DnaK [Post-translational modification, protein turnover,and chaperones]
- grpE (PA4762): heat shock protein GrpE [Post-translational modification, protein turnover,and chaperones]
- PA4870: hypothetical protein [Signal transduction mechanisms]
- hslV (PA5053): ATP-dependent protease peptidase subunit [Post-translational modification, protein turnover,and chaperones]
- hslU (PA5054): ATP-dependent protease ATP-binding subunit HslU [Post-translational modification, protein turnover,and chaperones]
- PA5055: hypothetical protein [Function unknown]
